Organism: Homo sapiens
Source: ChEA3 tissue library, ovary
Content: genes co-expressed with the factor in samples of this tissue

Co-expressed genes (300):
POM121L3P, PCNAP3, CD5, RP11-54D18.4, PDX1, OR7E109P, KRTAP5-3, RP11-397G5.2, OR6B3, OR11G2, LRFN2, GUSB, RPL7AP23, HOMER2P2, RP11-347H15.5, AC008522.1, RP11-419C19.1, RP11-548K12.1, UQCRC1, OR51B8P, HSPBAP1, RP11-159H10.4, C19orf84, CTB-20D2.1, TGIF2LY,
C4orf17, MRPL40, PRSS29P, ARHGEF28, RP11-113D19.9, DRC8, KRT17P6, RP11-989E6.1, FAM25EP, GAPDHP49, BMP4, NRBF2P2, TMEM185AP1, RAB3C, ANKMY1, EFL1P2, HOATZ, UCKL1, PCDHB4, OR13D2P, EYA1, CD177, RP11-548B3.3, RP11-6F2.3, DPRXP4,
UBQLN4P1, OR11N1P, UGT1A7, TPTE2P2, CTD-3145H4.1, RP11-195E2.1, NDUFAF3, C2CD2L, FAM193A, TNIP3, IBA57, RP3-406C18.1, POM121L8P, INO80B, SNURF, CTBP2P6, HNRNPUL2-BSCL2, METTL3, TAF15, RPL23AP35, KRTAP8-1, AZGP1P1, HSP90AB6P, EXOC3L4, NFIX,
PCARE, RP11-503I22.2, MUC21, ZNF839, TMEM151B, PITPNM3, PPP1R1AP1, OR8C1P, SRP54-AS1, MYH16, DIPK1C, BTBD9, METTL16, FTH1P7, CASTOR3P, SNAPC4, GTF2IRD1, SIGLEC31P, ODAD4, SOX5, NUCLEOLINP1, VAMP1, RP11-730G20.2, TAOK3, EFHB,
PGA4, KRT8P34, FASLG, CCSER2, TTLL11, ZFAND3, ABC12-47964100C23.1, KRT17P1, ZNF675, UTP14C, TNFRSF13B, TJP3, TMUB2, HNRNPA1P31, CACFD1, RP11-274B21.2, COX20P1, NEDD9, GALR1, FAM197Y7, AHCYP8, TSPAN17, SSX2B, SSX2, YEATS2,
GRM4, ALG3, AC007312.3, CDH19, BUB1B-PAK6, GTF2IP13, AC098831.4, RP11-420K14.9, ITGAE, RPS18P1, ENSAP1, SYT1, POLR2CP1, TRBV11-3, SUN2, DOC2GP, HRK, AKAP8P1, STAG3L3, AC079112.1, HSPD1P14, LRRC75B, RUNDC3B, AL133244.1, PUS7L,
YTHDF1P1, GRM2, DDX52, SEMA6D, AK7, IL2RA, KLF2P4, GS1-54N10.1, TRPV1, AKIRIN1P2, GSG1L, RPL12P34, GFRAL, POM121L6P, CTC-498M16.3, RP11-334L9.1, FO538757.2, LHFPL6, EIF4E2P1, C10orf53, ACTR6, PIGFP2, RP11-125H8.1, EFHC1, MARCHF3,
SMG7, RP11-509P12.1, OXCT2P1, PLAGL1, PRELID3BP4, CRACD, ODAD3, TAC4, FAM120C, RP11-490G8.1, BTNL9, PXMP4, SMARCA2, KCNV2, SUMO4, SLC30A2, AHCYL2, FBLN5, OR52R1, CFAP20DC, TMEM54, BMF, PDE1A, GCFC2, CDH8,
PPP1R1C, PLCB1, MAPK10, CICP4, MTSS2, SPATA33, HINT3, SPIRE1, CLIP2, FAR2P2, HAUS1P3, MINDY4, AC017079.3, NLRP3, ABCB8, KRABD3, NUDT19P5, FNDC1, RSPO3, CH507-42P11.8, MOV10, PVRIG, NFU1P1, DOK6, DPYSL5,
CROCCP5, ENKD1, HGSNAT, MEF2D, RAB42, RP11-452D2.2, RP5-1115A15.2, ENOX2, CYB561, COLEC12, SEPTIN3, MACC1, LRRC15, AL138479.3, SOX18, KIAA0408, OLR1, OR2AF1P, MANSC1, SPATA31A7, UBE2CP2, CHRNA2, LASP1NB, TOP3BP1, DHX36,
AKAP1, ERP29P1, DCAKD, EFNB2, GOLGA2P11, INKA2, PASK, RASA4DP, PABPC1P2, POM121L14P, SIAE, ADAMTS12, DGKB, SYCE1, ABCC10, HSPA1B, PCDHGB2, CD99P1, PRKRIP1, ALDH3B1, MN1, RP11-386G11.11, NPAS3, CTC1, SPTA1,
RP11-514P8.6, SPATA25, USP36, LAMA2, SIK1, SAMD4A, SYS1-DBNDD2, MEGF6, SMIM5, TRIO, PHOSPHO2, ADRB3, CASTOR2, SAMD12, SMARCB1, SAFB, TMEM39B, SMC1A, CTNS, CTC-327F10.1, ZNF526, NACC2, LIMK1, EFL1P1, SLCO4C1

Transcription factor: THRA (thyroid hormone receptor alpha)
